life span variant
Caenorhabditis elegans, WormEnrichr library Phenotype AutoRIF

Set type: genes linked to the term through PubMed papers that mention both

Genes (12):
- glp-1 (glp-1/Notch intracellular domain)
- sir-2.4 (NAD-dependent protein deacetylase sir-2.4)
- spr-3 (Suppressor of presenilin protein 3)
- age-1 (Phosphatidylinositol 3-kinase age-1)
- pot-2 (Protection of telomeres homolog 2)
- sod-3 (Superoxide dismutase)
- akt-2 (Serine/threonine-protein kinase akt-2)
- daf-18 (Phosphatidylinositol 3,4,5-trisphosphate 3-phosphatase and dual-specificity protein phosphatase daf-18)
- daf-16 (Forkhead box protein O)
- daf-2 (Insulin-like receptor subunit beta;Protein kinase domain-containing protein;receptor protein-tyrosine kinase)
- mtl-1 (Metallothionein-1)
- sip-1 (Stress-induced protein 1)
